Disease: thrombophilia due to thrombin defect
Species: Drosophila melanogaster
Database: Alliance of Genome Resources disease annotations
Description: A thrombophilia characterized by recurrent thrombophilia that has material basis in heterozygous mutation in F2 on chromosome 11p11.2.
Identifier: DOID:0111907
Synonyms: hyperprothrombinemia; prothrombin G20210a thrombophilia; prothrombin-related thrombophilia; prothrombin thrombophilia; THPH1; thrombophilia due to factor 2 defect
Parent terms: is a autosomal dominant disease; is a thrombophilia
Evidence codes: IEA electronic annotation

Associated genes (2):
- CG7560 (uncharacterized protein): implicated via orthology, IEA based on MTHFR (Hsa)
- Tg (Transglutaminase): implicated via orthology, IEA based on F13A1 (Hsa)
